Organism: Homo sapiens
Source: Probes & Drugs

Targets (5):
- HPGD (15-hydroxyprostaglandin dehydrogenase): biochemical pActivity 4.55
- FBXO3 (F-box protein 3): biochemical pActivity 4.9
- ALDH1A1 (aldehyde dehydrogenase 1 family member A1): biochemical pActivity 4.6
- KDM4E (lysine demethylase 4E): biochemical pActivity 5.25
- LMNA (lamin A/C): biochemical pActivity 5.15

Compound: GI-555584
